Phenotype: muscle cell of abdominal 5 ventral acute muscle 2
Species: Drosophila melanogaster
Database: FlyBase phenotype annotations (phenotypic class, or the anatomical structure affected)
Description: Any muscle cell (FBbt:00005074) that is part of some abdominal 5 ventral acute muscle 2 (FBbt:00058635).
Identifier: FBbt:00000825
Synonyms: A5 VA2 cell
Parent terms: is a abdominal 5 ventral acute muscle cell; is a muscle cell of ventral acute muscle 2; part of abdominal 5 ventral acute muscle 2

Genes whose perturbation gives this phenotype (4):
- Dr (Drop): Dr<Δ68> PMID:9486795
- Egfr (Epidermal growth factor receptor): Egfr<f1> PMID:9570772
- numb (numb): numb<1> PMID:9428422
- vn (vein): vn<L6> (precursor) PMID:10349622
